# miR-299a-5p

Organism: Mus musculus
Source: TargetScan Mouse
Method: predicted from conserved seed matches in 3' UTRs; 8mer sites are usually the strongest, then 7mer-m8 and 7mer-A1

Predicted targets whose best site is 7mer-1a (98):
Acsl1 Actc1 Actn4 Agap1 Akap10 Arhgap5 Arih1 Atf2 Atp5po Bhlhe41 Bicral Bmp2k Btg1 Ccar2 Ccdc47 Ccdc50 Ccnd2 Ccser2 Chsy1 Cluh Col23a1 Col4a4 Colec10 Csgalnact1 Csk
Cux1 Dedd2 Dgat2 Dnajc1 Exoc7 Foxp4 Frem2 Gclm Ghr Grin2b Guca2a Hic2 Hnrnpc Kdm4a Kdm7a Knstrn Kpna1 Lurap1l Map3k2 Mier1 Mrpl39 Mtdh Myocd Naa25 Nckap1l
Ndufb9 Npat Nsd1 Nup153 Pax8 Pbx2 Perp Pgrmc2 Phf20l1 Phlpp1 Ppm1f Ptchd4 Pxylp1 Rab22a Ralbp1 Rap1a Rer1 Rnf150 Rorb Sdk1 Sez6l2 Sh3bp4 Slc16a6 Slc23a1 Slc25a4
Slc30a1 Smg6 Snx12 Srr St8sia5 Tcerg1 Tent5c Tfr2 Traf4 Ttll7 Ube2g1 Uhmk1 Ulk2 Uqcc1 Uqcc5 Usp28 Vldlr Vps26b Zbtb39 Zdhhc5 Zfand3 Zfp281 Zfp354a

Predicted targets whose best site is 7mer-m8 (38):
Ahdc1, Atg5, Cask, Clock, Cpeb2, Cpne3, Crbn, Ctif, Dpysl3, Egln1, Eln, Fancc, Fbxl9, Foxg1, Gm20489, Gm614, Gnpnat1, H3f3b, Hspa2, Ipo13, L2hgdh, Mapk8, Myf6, Nme1-nme2, Nme2,
Pigb, Prdm16, Pum2, Rap2c, Rbm41, Shisa9, Strbp, Tceal8, Tead1, Ubap2, Upk1b, Vamp4, Zfx

Predicted targets whose best site is 8mer (74):
Abcd3, Abr, Ankrd44, Bcap31, Brap, Calu, Ccng1, Cd83, Cdc50a, Cep350, Cep55, Cilp, Cripto, Crybg3, Ctcf, Cyb5b, Ddhd2, Denr, Fam3b, Fam3c, Fam53c, Far1, Fst, Gnptg, Golga1,
Golph3l, Hdac4, Iqcg, Kcnc2, Lyrm1, Mafg, Map3k8, Mat2a, Mef2a, Nav3, Neurl1b, Nfkb1, Orc4, Pcm1, Ppp2r5a, Ptpn21, Purb, Robo1, Rpa2, Rsbn1, Scfd2, Sgk1, Siah1a, Siah1b, Sirt4,
Slc14a1, Slc2a2, Socs5, Sox4, Sp1, Sp110, Srsf7, Stx16, Taf3, Tardbp, Tbl1xr1, Tet1, Tial1, Tiparp, Tll1, Tmtc2, Tnpo1, Trim7, Tsen2, Tspan2, Usp4, Vangl1, Vps35, Zfp106
